# porphyria cutanea tarda

Organism: Saccharomyces cerevisiae S288C
Source: Alliance of Genome Resources disease annotations
Evidence codes: IEA electronic annotation; ISS sequence or structural similarity

An acute porphyria characterized by painful, blistering skin lesions that develop on sun-exposed skin.

Associated genes (2):
- HEM12 (uroporphyrinogen decarboxylase HEM12): implicated via orthology, IEA based on UROD (Hsa) | marker via orthology, IEA based on UROD (Hsa), Urod (Rno) | implicated, ISS based on UROD (Hsa) PMID:26317124
- HEM2 (porphobilinogen synthase HEM2): implicated via orthology, IEA based on ALAD (Hsa)

Identifier: DOID:3132
Synonyms: PCT; UROD-RELATED DISORDER; UROPORPHYRINOGEN DECARBOXYLASE DEFICIENCY
Parent terms: is a acute porphyria; is a Hepatic Porphyrias
